# PROTAC ERRα ligand 1

Organism: Homo sapiens
Source: Probes & Drugs

Targets (5):
- ESRRG (estrogen related receptor gamma): biochemical pActivity 5.55
- ESR1 (estrogen receptor 1): biochemical pActivity 6.46
- ESR2 (estrogen receptor 2): biochemical pActivity 6.26
- ESRRA (estrogen related receptor alpha): covalent; biochemical pActivity 7.4; cellular pActivity 6.22
- ESRRB (estrogen related receptor beta): cellular pActivity 5.8
